# LINC00094

Organism: Homo sapiens
Source: miEAA, NPInter precursor

microRNAs (4):
hsa-mir-137, hsa-mir-421, hsa-mir-196a-2, hsa-mir-32
